Organism: Homo sapiens
Source: Rat Genome Database disease ontology annotations
Further genes annotated only to more specific terms: 11342
Evidence codes: IAGP association of genotype and phenotype; IEP expression pattern; ISS sequence or structural similarity

Genes annotated directly (7):
- HMGA1 (high mobility group AT-hook 1): ISS from MouseDO
- H19 (H19 imprinted maternally expressed transcript): disease progression, IEP PMID:15618002
- L1CAM (L1 cell adhesion molecule): severity, IEP PMID:13678974
- LETMD1 (LETM1 domain containing 1): IEP PMID:12879013
- EBAG9 (estrogen receptor binding site associated antigen 9): IEP PMID:16842844
- KLK10 (kallikrein related peptidase 10): IEP PMID:16647913
- AURKA (aurora kinase A): susceptibility, IAGP PMID:17599395

Disease: uterine cancer
A female reproductive organ cancer that is located in the uterus.
Identifier: DOID:363
Synonyms: CA - cancer of uterus; cancer of the uterus; cancer of uterus; malignant neoplasm of body of uterus; malignant neoplasm of uterus; malignant uterine tumor
Parent terms: is a female reproductive organ cancer; is a Uterine Neoplasms
Child terms with annotated genes: endometrial cancer (8442); placenta cancer (7); cervical cancer (6439); uterine carcinoma (48); uterine corpus cancer (9447)
